GO term: HSP90-CDC37 chaperone complex
Species: Drosophila melanogaster
Database: Gene Ontology annotations
Description: A protein kinase chaperone complex required for the proper folding, maturation and stabilization of target proteins (mostly signaling protein kinases, some steroid hormone receptors), usually during or immediately after completion of translation. The highly conserved, phosphorylated CDC37-Ser13 (vertebrates) or cdc37-Ser14 (yeast) is essential for complex assembly and target protein binding. CDC37-Ser13 (Ser14) is phosphorylated by Casein kinase II (CK2), which in turn is a target of CDC37 creating a positive feedback loop. Complex binding also prevents rapid ubiquitin-dependent proteosomal degradation of target proteins.
Identifier: GO:1990565
Parent terms: is a protein folding chaperone complex; part of cytoplasm
Aspect: cellular component
Evidence codes: IBA biological aspect of ancestor

Genes annotated directly (1):
- Cdc37 (Cell division cycle 37): part of, IBA
